GO term: calmodulin binding
Species: Gallus gallus
Database: Gene Ontology annotations
Description: Binding to calmodulin, a calcium-binding protein with many roles, both in the calcium-bound and calcium-free states.
Identifier: GO:0005516
Parent terms: is a protein binding
Aspect: molecular function
Evidence codes: EXP inferred from experiment; IBA biological aspect of ancestor; IEA electronic annotation; IPI physical interaction; ISS sequence or structural similarity; NAS non-traceable author statement

Genes annotated directly (4):
- MYO6 (myosin VI): enables, ISS
- TRPV4 (transient receptor potential cation channel subfamily V member 4): enables, ISS; IEA
- CALD1 (caldesmon 1): enables, EXP (has input UniProtKB:P62149) PMID:14635127; IPI with UniProtKB:P62149 PMID:14635127; IEA
- MYO5A (myosin VA): enables, NAS PMID:10519557

Genes annotated directly: enables, IEA; IBA (5):
- CAMK2D (calcium/calmodulin dependent protein kinase II delta)
- CAMK2G (calcium/calmodulin dependent protein kinase II gamma)
- KCNN1 (potassium calcium-activated channel subfamily N member 1)
- KCNN2 (potassium calcium-activated channel subfamily N member 2)
- KCNN3 (potassium calcium-activated channel subfamily N member 3)

Genes annotated directly: enables, IBA; IEA (6):
IQGAP3, GAP43, ASPM, IQGAP2, PLCB1, ENKUR

Genes annotated directly: enables, IEA (48):
A0A8V0ZUU8 A0A8V1A189 ADORA2A AKAP12 AKAP5 ATP2B4 BASP1 CACNA1C CAMK2A CAMSAP1 CAMSAP2 CDK5RAP2 CFAP221 DAPK1 DAPK2 EEF1A1 EEF2K FAS FKBP8 GEM IQCB1 IQCG KCNQ1 KCNQ2 KCNQ3
MAP6 MARCKS MARCKSL1 MBP MYO1E MYO3A MYO7A MYO9B NGFR NOS1 NOS2 NOS3 NRGN PHKA1 PHKA2 PHKB PHKG1 RRAD RYR2 SLC24A4 TPRG1L TRPV6 UBR4

Genes annotated directly: enables, IBA (13):
A0A8V0Y343, CAMK1, CAMK1G, CAMK4, CAMK4L, LOC415414, MAPKAPK2, MAPKAPK3, MAPKAPK5, MKNK1, MKNK2, RIT1, UNC13A
